UM-UC7
Homo sapiens, Enrichr library DepMap CRISPR GeneDependency CellLines 2023

Set type: genes whose CRISPR knockout reduces the fitness of a cancer cell line
Resource: https://depmap.org/

Genes (260):
ABHD15, AKIRIN1, AKR1B15, ALDOC, AMY2A, AP3S1, ARHGEF2, ARHGEF7, ARID2, ARL4D, ARMC5, ATP23, B4GALT2, BIRC6, BMF, BNIP3, BRMS1, C17orf58, C1orf56, CACNA1G, CACNB3, CARM1, CASC3, CCDC30, CCDC43,
CCNE1, CD276, CEBPD, CHTOP, CIAO2A, CIART, CITED4, CKS2, CLCC1, CLK2, CMIP, CNOT2, COG6, CORO6, CTAGE9, CYP11A1, CZIB, DAZL, DDA1, DDN, DEFB129, DIP2B, DNAJB12, DUXA, DYNLT4,
E2F3, EFNA3, EGFR, EMC4, ENSA, EPOP, ERBB2, ERCC6L2, FADD, FAF2, FAM168A, FAM185A, FAM50A, FOXO3, GATAD2A, GCN1, GDPD5, GGNBP2, GJA5, GLB1, GLTP, GOLGA6B, GOLGA6D, GOLGA8R, GOT2,
GPATCH8, GPI, H1-2, H1-4, H2AC21, H2AC7, H2AC8, H3C10, H3C11, H3C4, H4C3, HAP1, HAPLN2, HID1, HJV, HMGN1, HNRNPUL2, HOXA9, HOXC10, HSF1, HYDIN, HYI, ICE2, IGLON5, IMPDH2,
IPPK, ITGA11, ITGAV, ITM2B, KCNJ9, KIF22, KLHL11, KRT33A, KRTAP4-3, LACTB, LAGE3, LAMTOR4, LCE3A, LLPH, LRRC71, LST1, LTB4R, LYSMD1, MAP3K11, MARCHF5, MARK2, MBTD1, MED10, MLX, MRPL58,
MRPL9, MT1G, MYO15A, MYO18A, MZT2A, NAA30, NASP, NDE1, NDUFB4, NDUFS2, NFATC2IP, NFE2L3, NFIA, NFKBIE, NIPBL, NISCH, NPEPPS, NSMCE1, NSMCE2, NUDT17, NUP35, OR4K1, OR4N2, P3H1, PAK2,
PAQR6, PARS2, PCGF2, PCSK9, PDK2, PDZK1, PDZK1IP1, PEAR1, PEX1, PEX11B, PGBDF, PHF12, PIGM, PIK3CA, PIK3R1, PKN2, PLEKHM1, POLR1D, POLR3D, PPIH, PPM1G, PPP6R3, PRDM10, PSPC1, PTCH2,
PTMS, QRICH1, RAB10, RAB11A, RAB6A, RASGRP2, RELA, RFX5, RHOA, RHOF, RILP, RMND5A, RNF11, RRAGA, RRP36, RSAD1, RSPH9, SCG5, SCNM1, SCYL1, SEC23B, SELENOK, SETD2, SETD5, SETDB1,
SETX, SGPP1, SHLD2, SHMT1, SIGLEC11, SINHCAF, SLC25A41, SLC25A5, SLC30A7, SLC35D2, SLC3A2, SLTM, SMIM3, SNAP29, SNRNP48, SOWAHC, SOX4, SPAG5, SSX5, STAMBP, STX4, STXBP3, SUZ12, SZT2, TACC3,
TADA2A, TCERG1, TEKT4, TIE1, TIPRL, TLCD1, TM2D1, TMIGD1, TMOD4, TNS3, TOMM40L, TRAF4, TRIM43, TRMT61B, TSACC, TUBG2, UBAP2, UBE2H, UBE2Q1, UBE2V1, UNC50, USE1, USP18, VCF2, VEZF1,
VOPP1, WARS2, WDR26, YAP1, YPEL3, ZC3H3, ZFC3H1, ZNF687, ZNF730, ZNF91
